# anemia

Organism: Homo sapiens
Source: Harmonizome dataset GWASdb SNP-Phenotype Associations
Set type: phenotype
Association: gene-phenotype associations by manual GWAS curation
Measurement: genetic association by data aggregation from genome-wide association and other genetic association studies

A reduction in the number of circulating erythrocytes or in the quantity of hemoglobin. (Experimental Factor Ontology, EFO_0004272)

Genes (125):
ITPA, NPRL3, BCL11A, OR51B5, HBB, TTK, ERAP1, UBQLNL, HBG1, APOBEC3B, WNK1, BCAT2, ARHGDIB, ERGIC1, PDCD11, CALHM2, SSR1, GEMIN4, TLCD3A, OR51F1, EBI3, PRCP, OR52I2, CSNK2A1, OR51E2,
OR51I1, UGT1A10, RRM1, STIM1, OR51B6, PCIF1, NAP1L4, CSMD1, HBZ, SYT9, ABCB11, CLEC12B, THRB, PLEKHG1, SRGAP1, DSCAM, TMEM233, CNTN4, SNX29, DRD2, CDH13, ABO, ATP2B4, WWOX, OTUD3,
RFX3, POMGNT2, ZNF804A, MCC, CDH9, SCAND3, PHEX, ST6GALNAC3, PHACTR1, HYKK, SGCD, CDH26, CACNA2D2, HK2, ATP6V0A4, DDC, NR1I2, NLGN4X, MAST2, BMPR1A, MAP2K5, SEMA5A, DIS3L2, IL17RD, SLC24A3,
PLXNA4, MTHFD1L, CNNM1, SYCE3, PRMT8, PLEKHA6, PRKN, ARHGEF3, FAM53B, SPRED3, NRP1, PLPP3, MED27, PAX8, INTS13, USP43, CIAPIN1, STON2, MAML2, RAD51B, SVIL, SLC24A2, RNF220, MEIS1, JAKMIP1,
MTMR10, KLHL33, HNMT, POLR2C, TSHZ2, STAC, UROC1, CSGALNACT1, C14orf132, HNRNPUL1, LOC643542, OR13D1, CHST11, GABRG3, ACAN, LRRTM4, LOC648987, ZNF329, RYR2, HIVEP3, OPCML, LOC400927, LINC01587, DCLK1, DEPTOR

Link: http://jjwanglab.org/gwasdb/gwasdb2/gwasdb2/go_trait/HP:0001903
